Organism: Macaca mulatta
Source: Gene Ontology annotations
Aspect: molecular function
Evidence codes: IEA electronic annotation

Genes annotated directly (3):
- FABP4 (fatty acid binding protein 4): enables, IEA
- ABHD5 (abhydrolase domain containing 5, lysophosphatidic acid acyltransferase): enables, IEA
- APOA5 (apolipoprotein A5): enables, IEA

Further genes annotated to more specific terms (17):
A0A1D5Q862, APOC2, APOH, ARL1, BTK, CCL3, CCL5, CCL8, FYN, HRAS, LCK, NSMAF, PDGFRA, PDGFRB, PDPK1, PLAA, SRC

GO term: lipase activator activity
Binds to and increases the activity of a lipase, an enzyme that catalyzes of the hydrolysis of a lipid.
Identifier: GO:0060229
Parent terms: is a enzyme activator activity
Child terms with annotated genes: phospholipase activator activity (14); sphingomyelin phosphodiesterase activator activity (2); lipoprotein lipase activator activity (2)
